microRNA set: nucleotide-excision repair DNA incision
Species: Homo sapiens
Database: miEAA, miRPathDB GO Biological process mature

microRNAs (6):
hsa-miR-193b-3p, hsa-miR-301b-3p, hsa-miR-4295, hsa-miR-130b-3p, hsa-miR-130a-3p, hsa-miR-615-3p
